Gene list: germ cell nucleus
Species: Homo sapiens
Database: Harmonizome dataset COMPARTMENTS Curated Protein Localization Evidence Scores
Description: The nucleus of a germ cell, a reproductive cell in multicellular organisms. (Gene Ontology, GO_0043073)
Set type: cellular component
Association: protein-cellular component associations by integrating evidence from manual literature curation
Measurement: association by literature curation

Genes (24):
H1-9P STAG3 H1-8 MLH3 MLH1 SYCP1 ACTRT3 TOPBP1 TRIP13 NCAPD3 HSPA2 LHX8 ACTL7A TCFL5 TNP1 KIF6 MARCKS COIL RPA1 REC8 H2AX AURKA TERF2 BLM
